# ubiquitin binding (GO:0043130)

Organism: Drosophila melanogaster
Source: FlyEnrichr library GO Molecular Function 2018
Set type: genes annotated to a Gene Ontology molecular function

Genes (25):
CG14322, Cks30A, Rpn13, p47, Wdr92, CG10435, Bub3, CG12782, CG42383, Cks85A, Plap, Rae1, LUBEL, Rpn13R, Vps36, Rad23, CG10694, TSG101, CG4968, Mvb12, rngo, Npl4, CG9062, Stam, Hrs
